Organism: Homo sapiens
Source: miEAA, miRPathDB GO Biological process mature

microRNAs (2):
hsa-miR-4691-5p hsa-miR-524-5p

microRNA set: common bile duct development
